Transcription factor: ZNF695 (zinc finger protein 695)
Species: Homo sapiens
Database: ChEA3 tissue library, hematopoietic
Content: genes co-expressed with the factor in samples of this tissue

Co-expressed genes (300):
RPLP0P1, RP11-1394O16.1, RARRES2P3, RP11-365D23.4, RP11-214O14.1, LHX6, HMGB3P17, RP11-359P18.8, AC005682.6, RP11-500M10.1, IL9RP4, MT1HL1, CH507-152C13.4, SALL4P7, OR8T1P, AC007326.1, MMD2, PRLHR, DYNLL1P1, ARL6IP1P1, TAS2R40, TRIM23, SMAP2, RP3-422G23.4, ABO,
RP11-586D19.1, ABC14-864958H18.2, SHLD3, RP11-308N19.5, SNRPD2P2, SMARCA5, AMDHD1, RP11-253M7.3, CPAMD8, RAB2B, ARL10, AC074338.4, TECRL, C4BPB, CASR, LINC03124, NOS1, RP11-365O16.1, NUCLEOLINP2, NKAP, C15orf40, C1GALT1P1, SAG, CLUHP8, CDIPTOSP,
B3GNT8, RILPL1, NDUFS5, NMNAT1, OR2AM1P, CYP4F11, ZNF268, LRCH3, ZNF677, NWD1, PKNOX2, IYD, SLC29A4, RP11-583F2.1, RP11-646I6.3, ACBD7, INMT, CACNG8, KCNK6, SLC25A15P3, SFTPB, ADGRF1, PARP4P3, MDS2, SLC25A5P9,
MS4A4E, SCRG1, RP11-382B18.3, ADAT3, RIMS2, ANKRD20A11P, RP3-399J4.4, PCNPP4, TLCD2, MOCOS, OSTM1, SSTR2, CTB-1I21.2, DRAXIN, SH2D3A, UGT1A11P, KCNC4, MECR, ZNF473, RP11-169D4.4, GOSR1, PLPP2, STPG1, WIPF2, ART3,
RND1, RP11-473E1.1, RP11-609L23.3, SMIM8, RP11-164O23.5, RP11-413E6.2, KRTAP22-1, RBM22P2, RP11-163O19.16, RP11-345P4.11, MAST1, SERF1AP1, CTD-2547L16.3, AP4S1, LL22NC03-48A11.14, RPL12P45, DISP2, TMEM266, CA14, AC010468.3, MTATP6P30, RP11-317M22.1, OR7E99P, VDAC1P12, RP11-453D16.1,
NUBPL, RP11-382D8.5, RP11-515E23.1, C8orf34, AC068287.1, RP11-522B15.1, RP11-478H13.4, RP11-56P9.4, CFAP74, RP3-336K20__B.2, BNC2, WDR17, OR9K2, CA5A, SLC1A6, CEP126, AL354828.1, FGF13, CCDC198, TRAV32, RP11-586E1.1, PNLIPRP1, PRELP, OR51A6P, ADAMTS4,
KCNK3, XXYAC-YR12DB5.1, PDCL2P2, GRIK2, KIF6, ISCA2, SPIRE2, ATP8A2, SLC19A4P, SERTAD4BP, TCEAL5, AC012066.1, CDKL3, TRIM73, AC116050.1, TFAP4, KIAA0825, PDP2, ADCY2, AC092933.4, RP11-17M15.4, HCAR1, TSPAN10, TRIM53AP, BNIP3P28,
WNT9B, CDCP1, PGBD5, OSTCP5, RP3-388M5.8, DUXAP9, MOGAT3, ZNF716, SOX13, NANOG, RP11-676B18.2, FAM149A, HAP1, DACT3, HYPK, GLB1L3, NPFFR1, BNIP3P37, PRSS27, RPS6KL1, ANGPTL7, AC004824.1, AC004824.2, PTGR2, ZBTB8B,
C6orf132, MYO15A, SNTG1, MYMK, GAPDHP34, ACTG1P18, RP5-1128N12.2, HPRT1P2, AC013439.4, RP11-169I9.2, KCNA2, HAMP, CYP4F8, SERBP1P2, MOBP, KCNJ5, OR4K15, FBXW10, WTIP, SYT13, DFFA, TCF23, RP11-1094M14.1, CHST6, ZNF114,
C4orf36, AXDND1, CTB-88F18.2, ZNF200, KRT8P43, ZNF519, FN3K, SPMIP9, RP3-382I10.3, EPN2, AKR1B15, USHBP1, RNF207, PCDHB1, C10orf143, CTB-10G5.1, KLHL35, RERG, EML1, NHSL1, SLC4A1APP2, GALR1, CCDC40, RP11-548K12.7, RPUSD2,
TAF1L, TMEM130, ZNF843, RP11-111M22.2, ZNF383, CTB-159G17.3, DENND2C, ZNF556, TRIM49D1, ZNF486, RP3-455H14.1, WDPCP, UNC119B, ZBTB8A, CACNB4, TROAP, CDH19, FBXO48, RP11-217O12.1, ZFP14, NEK1, RP11-440D17.1, TRAPPC13, XPNPEP3, SBK1,
SLC27A5, GSDMA, CYP2C61P, UQCRHL, MOCS3, RP11-72M10.7, ZNF483, CFAP221, SCN3B, KRT4, RP11-286N22.8, KIAA2012, CSPG4P12, RP11-147B8.2, RAP1BP2, C2orf92, CTA-221G9.10, MTATP6P31, MAS1, ALDH1L1, FBXO27, ASB18, OTX2P1, TACC2, FER1L4
